Phenotype: oxidative stress resistance: decreased (N-ethylmaleimide)
Species: Saccharomyces cerevisiae S288C
Database: Saccharomyces Genome Database phenotype annotations
Parent terms: is a oxidative stress resistance: decreased

Genes whose perturbation gives this phenotype (1):
- CDC48 (AAA family ATPase CDC48): reduction of function, classical genetics PMID:16234241
